L-glutamate transmembrane transport
Saccharomyces cerevisiae S288C, Gene Ontology annotations

The directed movement of L-glutamate across a membrane by means of some agent such as a transporter or a pore.

Identifier: GO:0015813
Parent terms: is a L-glutamate import; is a L-alpha-amino acid transmembrane transport
Aspect: biological process
Evidence codes: IBA biological aspect of ancestor; IDA direct assay; IEA electronic annotation

Genes annotated directly (6):
- AGC1 (citrin): involved in, IDA PMID:14622413; IBA
- AVT5 (amino acid transporter): involved in, IEA
- AVT6 (aspartate/glutamate transporter): involved in, IEA
- AVT7 (Avt7p): involved in, IEA
- ODC1 (mitochondrial 2-oxodicarboxylate carrier): involved in, IBA
- ODC2 (mitochondrial 2-oxodicarboxylate carrier): involved in, IBA
